Organism: Homo sapiens
Source: miEAA, NPInter mature

microRNAs (1):
hsa-miR-182-3p

microRNA set: TMEM184C
